CEP112
Homo sapiens, miEAA, NPInter mature

microRNAs (6):
hsa-miR-202-3p, hsa-miR-331-3p, hsa-miR-4458, hsa-miR-4500, hsa-miR-495-3p, hsa-miR-5688
